# 2-methoxy-6-polyprenyl-1,4-benzoquinol methyltransferase activity

Organism: Xenopus laevis
Source: Gene Ontology annotations
Aspect: molecular function
Evidence codes: IEA electronic annotation; ISS sequence or structural similarity

Catalysis of the reaction: a 2-methoxy-6-all-trans-polyprenyl-1,4-benzoquinol + S-adenosyl-L-methionine = a 6-methoxy-3-methyl-2-all-trans-polyprenyl-1,4-benzoquinol + S-adenosyl-L-homocysteine + H+.

Genes annotated directly (1):
- coq5.L (coenzyme Q5, methyltransferase L homeolog): enables, IEA; ISS

Identifier: GO:0008425
Synonyms: 2-polyprenyl-6-methoxy-1,4-benzoquinone methylase activity; 2-polyprenyl-6-methoxy-1,4-benzoquinone methyltransferase activity; coenzyme Q biosynthesis methyltransferase activity; coenzyme Q biosynthetic process methyltransferase activity
Parent terms: is a C-methyltransferase activity
